Organism: Homo sapiens
Source: miEAA, NPInter precursor

microRNAs (1):
- hsa-mir-150

microRNA set: NONHSAG023091
